# monoatomic ion channel activity

Organism: Bos taurus
Source: Gene Ontology annotations
Aspect: molecular function
Evidence codes: IEA electronic annotation; ISS sequence or structural similarity

Enables the facilitated diffusion of a monoatomic ion (by an energy-independent process) by passage through a transmembrane aqueous pore or channel without evidence for a carrier-mediated mechanism. May be either selective (it enables passage of a specific ion only) or non-selective (it enables passage of two or more ions of same charge but different size).

Genes annotated directly (2):
- TMEM120A (transmembrane protein 120A): enables, IEA; ISS
- CNGA2 (cyclic nucleotide gated channel subunit alpha 2): enables, IEA; ISS

Genes annotated directly: enables, IEA (173):
A0AAA9S9T4, A0AAA9T5B9, ASIC2, CACNA1A, CACNA1B, CACNA1C, CACNA1D, CACNA1E, CACNA1F, CACNA1G, CACNA1I, CACNA1S, CALHM5, CATSPER1, CATSPER2, CATSPER3, CATSPER4, CHRNA1, CHRNA10, CHRNA2, CHRNA3, CHRNA4, CHRNA5, CHRNA6, CHRNA7,
CHRNA9, CHRNB1, CHRNB2, CHRNB3, CHRNB4, CHRND, CHRNE, CHRNG, CNGA1, CNGA3, CNGA4, CNGB1, CNGB3, GABRA1, GABRA2, GABRA3, GABRA4, GABRA5, GABRA6, GABRB1, GABRB2, GABRB3, GABRD, GABRE, GABRG1,
GABRG2, GABRG3, GABRP, GABRQ, GABRR2, GABRR3, GJC1, GLRA1, GLRA3, GLRA4, GLRB, GRIA1, GRIA2, GRIA3, GRIA4, GRID1, GRID2, GRIK1, GRIK3, GRIK4, GRIK5, GRIN1, GRIN2A, GRIN2B, GRIN2C,
GRIN2D, GRIN3A, GRIN3B, HCN1, HCN2, HCN3, HCN4, HTR3A, HTR3B, HTR3C, HVCN1, ITGAE, ITPR1, ITPR2, ITPR3, KCNA1, KCNA10, KCNA2, KCNA3, KCNA4, KCNA5, KCNA6, KCNA7, KCNB1, KCNB2,
KCNC1, KCNC2, KCNC3, KCNC4, KCND1, KCND2, KCND3, KCNF1, KCNG1, KCNG2, KCNG3, KCNH1, KCNH2, KCNH3, KCNH4, KCNH5, KCNH6, KCNH7, KCNH8, KCNK3, KCNMA1, KCNQ1, KCNQ2, KCNQ3, KCNQ4,
KCNQ5, KCNS1, KCNS2, KCNS3, KCNU1, KCNV1, KCNV2, LOC112441549, LOC616094, NALCN, P2RX1, P2RX2, P2RX3, P2RX4, P2RX6, P2RX7, RYR1, RYR2, RYR3, SCN10A, SCN11A, SCN1A, SCN2A, SCN4A, SCN5A,
SCN7A, SCN8A, SCN9A, SLC9C1, TPC3, TPCN1, TPCN2, TRPA1, TRPC4, TRPC5, TRPC6, TRPM1, TRPM2, TRPM3, TRPM4, TRPM5, TRPV1, TRPV2, TRPV3, TRPV4, TRPV5, TRPV6, ZACN

Shown not to apply (1):
- TMEM120B (transmembrane protein 120B): enables, ISS

Further genes annotated to more specific terms (218):
A0A3Q1M7G3, A0A3Q1MAH7, A0AAF6YHR7, ABCC8, ABCC9, ANO1, ANO10, ANO2, ANO5, ANO8, ANXA2, ANXA6, AQP1, ASIC1, ASIC3, ASIC4, ASIC5, ATP5F1A, ATP5F1B, ATP5F1C, ATP5F1D, ATP5F1E, ATP5MC1, ATP5ME, ATP5MF,
ATP5MG, ATP5PB, ATP5PD, ATP5PO, ATP6, ATP8, BEST1, BEST2, BEST3, BEST4, CACHD1, CACNA2D1, CACNA2D3, CACNB1, CACNB2, CACNB3, CACNB4, CACNG1, CACNG2, CACNG3, CACNG4, CACNG5, CACNG7, CACNG8, CALHM1,
CALHM2, CALHM3, CALHM6, CCDC51, CFTR, CLCA1, CLCA2, CLCA3, CLCA4, CLCC1, CLCN1, CLCN2, CLCN3, CLCN4, CLCN5, CLCN6, CLCN7, CLCNK, CLIC1, CLIC2, CLIC4, CLIC5, F1MLH0, FAIM2, GPHR,
GRINA, GRM7, KCNAB1, KCNAB2, KCNAB3, KCNE1, KCNE2, KCNE3, KCNE4, KCNE5, KCNG4, KCNJ1, KCNJ10, KCNJ11, KCNJ12, KCNJ13, KCNJ14, KCNJ15, KCNJ16, KCNJ2, KCNJ3, KCNJ4, KCNJ5, KCNJ6, KCNJ8,
KCNJ9, KCNK1, KCNK10, KCNK12, KCNK13, KCNK15, KCNK16, KCNK17, KCNK18, KCNK2, KCNK4, KCNK5, KCNK6, KCNK7, KCNK9, KCNMB1, KCNMB2, KCNMB3, KCNMB4, KCNN1, KCNN2, KCNN3, KCNN4, KCNT1, KCNT2,
LOC101904413, LOC132343201, LOC132345003, LOC132345191, LOC784768, LOC788745, LRRC26, LRRC38, LRRC55, LRRC8A, LRRC8B, LRRC8C, LRRC8E, MCOLN1, MCOLN2, MCOLN3, MCU, NCS1, NOX5, OPRM1, ORAI1, ORAI2, ORAI3, OTOP1, OTOP2,
OTOP3, PACC1, PANX3, PIEZO1, PIEZO2, PKD1, PKD1L3, PKD2, PKD2L1, SCN2B, SCN3B, SCN4B, SCNN1A, SCNN1B, SCNN1D, SCNN1G, SLC17A3, SLC17A6, SLC17A7, SLC1A1, SLC24A1, SLC24A2, SLC24A3, SLC24A4, SLC24A5,
SLC26A11, SLC26A7, SLC26A8, SLC4A11, SLC6A4, SLC7A11, SNAP25, STIM2, STING1, TMBIM6, TMC1, TMC2, TMC3, TMC4, TMC5, TMC7, TMC8, TMCO1, TMEM150C, TMEM175, TMEM37, TMEM38A, TMEM38B, TMEM43, TMEM63A,
TMEM63B, TMEM63C, TMEM87A, TRPC1, TRPC2, TRPC3, TRPC7, TRPM6, TRPM7, TRPM8, TSPOAP1, TTYH1, TTYH2, TTYH3, UNC80, VDAC1, VDAC2, VDAC3

Identifier: GO:0005216
Parent terms: is a monoatomic ion transmembrane transporter activity; is a channel activity
Child terms with annotated genes: voltage-gated monoatomic ion channel activity (150); monoatomic anion channel activity (65); monoatomic cation channel activity (305); mechanosensitive monoatomic ion channel activity (14); ligand-gated monoatomic ion channel activity (161); temperature-gated ion channel activity (2)
